# negative regulation of ATP-dependent activity

Organism: Candida albicans SC5314
Source: Gene Ontology annotations
Aspect: biological process
Evidence codes: IEA electronic annotation

Any process that stops or reduces the rate of an ATP-dependent activity.

Genes annotated directly (1):
- CAALFM_C104360CA (uncharacterized protein): acts upstream of or within, IEA

Identifier: GO:0032780
Synonyms: down regulation of ATPase activity; down-regulation of ATPase activity; downregulation of ATPase activity; negative regulation of adenosinetriphosphatase activity; negative regulation of ATPase activity
Parent terms: is a regulation of ATP-dependent activity; is a negative regulation of molecular function
